Aldose reductases (ALDR)
Drosophila melanogaster, FlyBase gene groups

Identifier: FBgg0001689
Parent terms: subgroup of Alcohol dehydrogenases (nadp-dependent) (AKR)

Members (8):
CG6083, CG10863, ARY, Akr1B, CG10638, CG2767, CG9436, CG12766
